Organism: Homo sapiens
Source: GenCC gene-disease validity submissions

Genes (1):
- MINPP1 (multiple inositol-polyphosphate phosphatase 1): strong (autosomal recessive, Labcorp Genetics (formerly Invitae)) PMID:33257696; strong (autosomal recessive, PanelApp Australia) PMID:33257696; strong (autosomal recessive, G2P) PMID:33168985 PMID:33257696; supportive (autosomal recessive, Orphanet) PMID:33168985

Disease: pontocerebellar hypoplasia, type 16
Identifier: MONDO:0030438
